Organism: Candida albicans SC5314
Source: Gene Ontology annotations
Aspect: biological process
Evidence codes: IBA biological aspect of ancestor; IEA electronic annotation

Genes annotated directly (2):
- RBK1 (putative ribokinase): acts upstream of or within, IEA
- RKI1 (ribose-5-phosphate isomerase): involved in, IBA

GO term: D-ribose metabolic process
The chemical reactions and pathways involving D-ribose (ribo-pentose). As beta-D-ribofuranose, D-ribose forms the glycose group of all ribonucleosides, ribonucleotides and ribonucleic acids, and also of ribose phosphates, various glycosides, some coenzymes and some forms of vitamin B12.
Identifier: GO:0006014
Synonyms: D-ribose metabolism
Parent terms: is a pentose metabolic process
Child terms with annotated genes: D-ribose catabolic process (1)
